Organism: Mus musculus
Source: Enrichr library MGI Mammalian Phenotype 2017
Set type: genes associated with a phenotype

Genes (25):
- Igf2 (insulin-like growth factor 2)
- Gli3 (GLI-Kruppel family member GLI3)
- Vangl2 (VANGL planar cell polarity 2)
- Sox9 (SRY (sex determining region Y)-box 9)
- Zeb1 (zinc finger E-box binding homeobox 1)
- Zbtb16 (zinc finger and BTB domain containing 16)
- Chuk (conserved helix-loop-helix ubiquitous kinase)
- Sox11 (SRY (sex determining region Y)-box 11)
- Pcsk5 (proprotein convertase subtilisin/kexin type 5)
- Efemp1 (epidermal growth factor-containing fibulin-like extracellular matrix protein 1)
- Ptch1 (patched 1)
- Pkdcc (protein kinase domain containing, cytoplasmic)
- Dvl2 (dishevelled segment polarity protein 2)
- Sh3pxd2b (SH3 and PX domains 2B)
- Sp3 (trans-acting transcription factor 3)
- Adamts2 (ADAM metallopeptidase with thrombospondin type 1 motif 2)
- Hoxc9 (homeobox C9)
- Fgfr2 (fibroblast growth factor receptor 2)
- Foxc1 (forkhead box C1)
- Bmp7 (bone morphogenetic protein 7)
- Runx2 (runt related transcription factor 2)
- Six1 (sine oculis-related homeobox 1)
- Flna (filamin, alpha)
- Tgfb2 (transforming growth factor, beta 2)
- Kif7 (kinesin family member 7)

Gene list: MP:0000159 abnormal xiphoid process morphology
